ZNF45 (Homo sapiens): relations recorded in curated interaction databases

ZNF45 interacts with CBX5 (IntAct/BioGRID) [PMID 20562864]; CEBPA (BioGRID) [PMID 17082780]; CUL3 (BioGRID) [PMID 35563538]; EPHA1 (IntAct) [PMID 31413325]; FBLN5 (BioGRID) [PMID 33961781]; MAGEA9 (BioGRID) [PMID 33961781]; MAGEA9B (BioGRID) [PMID 33961781]; TRIM28 (BioGRID) [PMID 33961781]; ZNF169 (IntAct/BioGRID) [PMID 28514442, 33961781].